Curated Gene Ontology annotations of one organism
Evidence codes: ISS sequence or structural similarity

mitochondrial inner membrane (cellular component, GO:0005743)
- mt-cyb (Cytochrome b): located in, ISS

Organism: Aequidens tetramerus
